Compound: LAMOTRIGINE
Species: Homo sapiens
Database: Probes & Drugs

Targets (49):
- ADORA1 (adenosine A1 receptor): inhibitor
- ADORA2A (adenosine A2a receptor): inhibitor
- ADRA1A (adrenoceptor alpha 1A): inhibitor; biochemical pActivity 4.95
- ADRA2A (adrenoceptor alpha 2A): inhibitor
- ADRB1 (adrenoceptor beta 1): inhibitor
- BLM (BLM RecQ like helicase): biochemical pActivity 4.05
- CACNA1E (calcium voltage-gated channel subunit alpha1 E): inhibitor
- CHRM1 (cholinergic receptor muscarinic 1): biochemical pActivity 5.6
- CHRNA1 (cholinergic receptor nicotinic alpha 1 subunit): inhibitor
- CYP2D6 (cytochrome P450 family 2 subfamily D member 6 (gene/pseudogene)): biochemical pActivity 5.2
- DRD1 (dopamine receptor D1): inhibitor
- DRD2 (dopamine receptor D2): agonist, inhibitor
- DRD5 (dopamine receptor D5): inhibitor
- GABRA1 (gamma-aminobutyric acid type A receptor subunit alpha1): inducer, antagonist
- GABRA2 (gamma-aminobutyric acid type A receptor subunit alpha2): inducer, antagonist
- GABRA3 (gamma-aminobutyric acid type A receptor subunit alpha3): inducer, antagonist
- GABRA4 (gamma-aminobutyric acid type A receptor subunit alpha4): inducer, antagonist
- GABRA5 (gamma-aminobutyric acid type A receptor subunit alpha5): inducer, antagonist
- GABRA6 (gamma-aminobutyric acid type A receptor subunit alpha6): inducer, antagonist
- GABRB1 (gamma-aminobutyric acid type A receptor subunit beta1): inducer, antagonist
- GABRB2 (gamma-aminobutyric acid type A receptor subunit beta2): inducer, antagonist
- GABRB3 (gamma-aminobutyric acid type A receptor subunit beta3): inducer, antagonist
- GABRD (gamma-aminobutyric acid type A receptor subunit delta): inducer, antagonist
- GABRE (gamma-aminobutyric acid type A receptor subunit epsilon): inducer, antagonist
- GABRG1 (gamma-aminobutyric acid type A receptor subunit gamma1): inducer, antagonist
- GABRG2 (gamma-aminobutyric acid type A receptor subunit gamma2): inducer, antagonist
- GABRG3 (gamma-aminobutyric acid type A receptor subunit gamma3): inducer, antagonist
- GABRP (gamma-aminobutyric acid type A receptor subunit pi): inducer, antagonist
- GABRQ (gamma-aminobutyric acid type A receptor subunit theta): inducer, antagonist
- GRIA1 (glutamate ionotropic receptor AMPA type subunit 1): inhibitor
- HRH1 (histamine receptor H1): antagonist
- HTR2A (5-hydroxytryptamine receptor 2A): inhibitor
- HTR3A (5-hydroxytryptamine receptor 3A): inhibitor
- MAOA (monoamine oxidase A): biochemical pActivity 4.8
- MAPK1 (mitogen-activated protein kinase 1): biochemical pActivity 4.4
- OPRK1 (opioid receptor kappa 1): inhibitor
- PDE3A (phosphodiesterase 3A): biochemical pActivity 5.68
- PMP22 (peripheral myelin protein 22): biochemical pActivity 4.07
- SCN10A (sodium voltage-gated channel alpha subunit 10): biochemical pActivity 4.01; cellular pActivity 4.01
- SCN11A (sodium voltage-gated channel alpha subunit 11): blocker, inhibitor; drug target
- SCN1A (sodium voltage-gated channel alpha subunit 1): biochemical pActivity 4.51
- SCN2A (sodium voltage-gated channel alpha subunit 2): blocker; biochemical pActivity 4.77; cellular pActivity 4.88
- SCN3A (sodium voltage-gated channel alpha subunit 3): biochemical pActivity 4.77; cellular pActivity 4.77
- SCN4A (sodium voltage-gated channel alpha subunit 4): cellular pActivity 4.77
- SCN5A (sodium voltage-gated channel alpha subunit 5): biochemical pActivity 4.21; cellular pActivity 4.21
- SCN7A (sodium voltage-gated channel alpha subunit 7): blocker, inhibitor; drug target
- SCN8A (sodium voltage-gated channel alpha subunit 8): blocker, inhibitor; drug target
- SCN9A (sodium voltage-gated channel alpha subunit 9): biochemical pActivity 4.77; cellular pActivity 4.77
- SLC18A2 (solute carrier family 18 member A2): biochemical pActivity 4.75
